cellular response to temperature stimulus
Arabidopsis thaliana, Gene Ontology annotations

Any process that results in a change in state or activity of a cell (in terms of movement, secretion, enzyme production, gene expression, etc.) as a result of a temperature stimulus.

Identifier: GO:0071502
Synonyms: cellular response to thermal stimulus
Parent terms: is a response to temperature stimulus
Aspect: biological process
Evidence codes: IDA direct assay

Genes annotated directly (1):
- RAP2.10 (uncharacterized protein): involved in, IDA PMID:40265976
